epigenetic programing of male pronucleus
Xenopus tropicalis, Gene Ontology annotations

The global programming of epigenetic modifications in the male pronucleus of the newly fertilized zygote. The most major change in the paternal genome is DNA demethylation, which takes place before the first cell division.

Identifier: GO:0044727
Synonyms: epigenetic reprograming of male pronucleus; epigenetic reprograming of paternal genome in zygote
Parent terms: is a epigenetic programming in the zygotic pronuclei
Aspect: biological process
Evidence codes: IBA biological aspect of ancestor

Genes annotated directly (1):
- stpg4 (sperm-tail PG-rich repeat containing 4): involved in, IBA
